Organism: Danio rerio
Source: ZFIN single-gene phenotypes, by affected structure or process
Aspect: zebrafish anatomy

Genes whose perturbation gives this phenotype (1):
- nedd8 (NEDD8 ubiquitin like modifier): (female organism present) nedd8<ihb1227/ihb1227> ZDB-PUB-201002-170

Phenotype: pectoral fin breeding tubercle
Breeding tubercles along the surface of the pectoral fin lepidotrichium of males.
Identifier: ZFA:0005797
Parent terms: is a anatomical entity; is a breeding tubercle; part of male organism; part of pectoral fin
